# immunoglobulin binding (GO:0019865)

Organism: Rattus norvegicus
Source: miEAA, GO Annotations indirect mature

microRNAs (1):
rno-miR-181a-5p
